abnormal volumetric bone mineral density
Mus musculus, Mouse Genome Informatics, Mammalian Phenotype annotations of single-gene genotypes

anomaly of the mineral mass per unit volume of bone, the hard, rigid form of connective tissue constituting most of the skeleton of vertebrates and composed chiefly of calcium salts; this is expressed as the amount of mineral per cubic cm of bone (usually in mgHA/cm^3), with results generated from Quantitative computed tomography (QCT) and other tests

Identifier: MP:0013613
Synonyms: abnormal bone volume fraction; abnormal BV/TV; abnormal vBMD
Parent terms: is a abnormal bone mineral density
Child terms with annotated genes: increased volumetric bone mineral density (7); decreased volumetric bone mineral density (7)

Genes whose perturbation gives this phenotype (1):
- Esr1 (estrogen receptor 1 (alpha)): Esr1<tm1.1Lja>/Esr1<tm1.1Mma> PMID:16234973

Further genes annotated to more specific terms (12):
Ostf1, Ghrhr, Fgf23, M14104Asr, Scube2, Ackr1, Col1a2, Esr2, Runx2, Chsy1, Lgals3, Rab33b
